# zf-TRAF domain binding

Organism: Mus musculus
Source: Gene Ontology annotations
Aspect: molecular function
Evidence codes: ISO sequence orthology

Binding to a TRAF-type zinc finger domain of a protein.

Genes annotated directly (1):
- Traf3ip3 (TRAF3 interacting protein 3): enables, ISO (has input Mavs) PMID:31390091

Identifier: GO:0044198
Synonyms: TRAF-type zinc finger domain binding; zinc finger TRAF-type domain binding; zinc-finger-TRAF domain binding
Parent terms: is a protein domain specific binding
